Disease: DEEAH Syndrome
Species: Rattus norvegicus
Database: Rat Genome Database disease ontology annotations
Description: An autosomal recessive multisystemic disorder with onset in early infancy. The patients have failure to thrive and severely impaired global development with poor acquisition of motor, cognitive, and language skills. Patients also have dysmorphic and myopathic facial features.
Identifier: DOID:9003974
Synonyms: DEEAH; developmental delay with endocrine, exocrine, autonomic, and hematologic abnormalities
Parent terms: is a syndrome; is a Multiple Abnormalities
Evidence codes: ISO sequence orthology

Genes annotated directly (1):
- Madd (MAP-kinase activating death domain): ISO from OMIM; ISO from ClinVar PMID:25741868
